Organism: Rattus norvegicus
Source: Gene Ontology annotations
Aspect: molecular function
Evidence codes: EXP inferred from experiment; IBA biological aspect of ancestor; IEA electronic annotation; ISO sequence orthology; ISS sequence or structural similarity

Genes annotated directly (1):
- Nagk: enables, EXP PMID:9523722; IEA; ISS; IBA; 1 more

GO term: N-acetylglucosamine kinase activity
Catalysis of the reaction: N-acetyl-D-glucosamine + ATP = N-acetyl-D-glucosamine 6-phosphate + ADP + H+.
Identifier: GO:0045127
Parent terms: is a carbohydrate kinase activity
